# PMID26161698-Compound-25

Organism: Homo sapiens
Source: Probes & Drugs

Targets (4):
- CDK2 (cyclin dependent kinase 2): cellular pActivity 6.58
- CCNE1 (cyclin E1): cellular pActivity 6.58
- CDK9 (cyclin dependent kinase 9): cellular pActivity 8.7
- CCNT1 (cyclin T1): cellular pActivity 8.7
